Organism: Mus musculus
Source: Enrichr library ENCODE TF ChIP-seq 2015
Set type: target genes near binding peaks of a transcription factor in ChIP experiments
Resource: http://genome.ucsc.edu/ENCODE/downloads.html

Genes (2000):
Ccdc126, Atf6, Dennd1a, Marchf5, D130017N08Rik, Ammecr1, Ndor1, Gprasp1, Spon1, Kif24, Plin3, Vapb, Bspry, Icosl, Atp5mj, Ms4a19, Pnp2, Tmed4, Pramel1, Trappc2b, Sack1e, Zc3h3, Rsph9, Crlf3, Zfp275,
Unc13b, Apcdd1, Rassf5, Usp2, Rplp2, Dcbld2, Zfp106, Iqcf3, Sumo2, 4930520P13Rik, Gata6, C2cd4b, Adgrd1, Mir5135, Tekt1, Taf7l, Stard4, Ids, Pak2, Utp15, Cplane2, Zfp7, Cep70, Kdelr1, Emc3,
Sod1, Nt5c, Zfp40, Cfdp1, Zfp865, Ppp1r2, Raver1, Enho, Sigmar1, Myh9, Nos2, Slc47a1, Ccdc180, 4930543E12Rik, H2bc14, Farsa, Kcnj2, 1700045I19RIK, Prkra, Bcl2l11, Gml2, Enpp7, Bambi, Depdc7, Mir194-1,
Tor1b, Cs, Paqr8, Rpl18a, Mycbp2, Tcp1, Mmadhc, Ppp2r2a, Lrat, Cks1b, Sgms1, Brf2, Alyref, Smpd4, Polr2l, Mad1l1, Zup1, Pofut4, Zfp133-ps, Klhl36, Dnali1, Def6, Cox10, Dnajb6, Sec13,
Ankrd48, AI507597, Tmem231, Agpat2, Slc13a2, H2-T22, Rnf181, Fbxl18, Atp1b1, Zc3h11a, Zfp748, Dnajc15, Mmgt1, Dennd11, Sem1, Tescl, Pxt1, Actr1a, Fbl, Irf2bp1, Map3k8, Ier3, Tubb6, Iqcf1, Rrp9,
Sec22c, Cibar2, Zfp747, Ntmt1, Ube2v2, Pgghg, Fbxo39, Dars2, Zc3h10, Ganab, Ppil3, Thoc5, Prpf38b, Wtip, Man2c1, Tmem128, Cd52, Nptx2, Slc30a5, Hdhd5, 4933421O10Rik, Bmp8b, Amhr2, Snai1, Prrg1,
H2-Q1, Lims2, Catsperg2, Rhoj, Rxrb, Plcz1, Dda1, Gsap, Zbtb49, Cfap61, Chaserr, Nprl2, Appbp2, Myo19, Epha4, Wdr31, Zfp507, Srrm2, Rnf227, Cep152, Pard6a, Casp3, Gstp1, Ankrd10, Tmem161b,
Rpl39l, Cbx5, Odf4, 1700024G13Rik, Fbxo48, Peak1, Sqstm1, Nfxl1, Top2b, Id2, Cwc25, Tnp1, Rev3l, Rflnb, Ndufb5, Tmem204, Sertad1, Fsd1l, Med23, Rpap1, Plcg1, Nme8, Nploc4, Taf4b, Fbxo2,
Spcs2, Mrpl30, Zyg11b, Gprc5a, H4c6, Smim22, Pdcd6, Mapk8, Ttc5, Ppl, Tcn2, Ncbp3, Hhex, Ckmt1, Fkbp6, Tgoln2, Nmrk1, Zfp709, Ireb2, Rab5b, Rexo1, Thoc3, Sdhc, Cd38, Cse1l,
1700020N18Rik, Pex1, Med30, Zfp873, Zfand2b, Lrrc20, Ttc9c, Tob1, Ppp1r35, Wdr36, Mael, Lrig1, Snw1, Senp2, Dnajc2, Vta1, Tmem42, Ppp2cb, Ccdc15, 2900097C17RIK, Tmem39b, Prr19, Tbl2, Timm50, Gprasp3,
Dmc1, Nrxn2, Btf3, Ube2c, Zmym1, Ssh3, Midn, Fam114a2, Wdr38, 4921525O09Rik, Fastkd3, Hdhd2, Timm44, Pigbos1, Krt19, Capstert, Pdxk-ps, Sohlh1, Cfap53, Sgsh, Adap2, Plrg1, Mef2b, Pax3, Garin2,
Tmem232, Rap1b, Lss, Shcbp1l, Snai2, Prob1, Snhg12, Vps18, 1700018B24Rik, Cd24a, Msh2, 2610524H06Rik, Bicd2, Ercc2, Mfsd2a, Fnip1, Exosc6, Snrpb2, G3bp1, Vcpkmt, Eps8l2, Brca2, Clip4, Crot, Hus1,
Prxl2a, Lama1, Nacc1, Rbmxl1, H4c3, Gemin8, Myo5b, Adam32, Hps4, Iffo1, Nkiras2, Cth, Tmem35b, Zbtb16, Matcap2, Sepsecs, Zswim6, Psma7, Vps39, Gk2, Tusc3, Rabepk, Mnat1, Dazl, Rpl13a,
Gadd45g, Zfand1, Syf2, Prkcsh, Lman2l, 4931419H13Rik, Zfp2, Pip5k1a, Fhdc1, Usp39, Tcta, H2ac13, Txnrd2, Eln, Gemin7, Mmp11, Commd4, Eral1, 1700001J03Rik, Ift74, 4732416N19Rik, Fam117b, Ntn4, Med1, Cyb5d2,
Gm57858, Pck1, Grhl3, Iscu, Snx6, Cbx7, Ddx46, Rrp12, Des, Tdrg1, Dusp2, Hsd17b11, Tm7sf2, Rps27, Heca, Ksr2, Csrp2, Zmynd15, Nfkbil1, Zc3h8, Ier5, M6pr, Bdkrb2, Rpl14, Kat2a,
Rassf6, Utp3, Nsun5, Hgfac, Scai, Ube4b, Mrpl42, Plekha1, Ift20, Vdac2, MARC2, Tex13b, Bahcc1, Nsl1, St3gal4, Gm11978, Fbxl3, 4930528A17Rik, Nupr2, Dgkq, Dnttip2, Nppc, Sec22b, Snx27, Ints4,
Rack1, Nfatc2ip, Rad51ap2, Gps1, Sumf2, Rbm4, Pnpt1, Nkx2-6, Rbak, 1700025F24Rik, Srprb, Nudt6, Psmf1, Zfp389, Stc2, Trp53bp1, Nceh1, Gab1, Txndc8, Cpm, Tkfc, Cst12, Pxmp2, Nup133, B3galt4,
Fzd3, 1700003F12Rik, Cfap65, Hdac9, PIH1D3, Capza1, Phospho2, Atf7ip, Gcsh, Gorab, BC021891, Retsat, Galnt10, Pfn3, Mgat4d, Trim47, Tmem177, Atp7a, Sirt7, Prkn, N4bp2l2, Tubgcp3, Nudt16l2, 4930515G01Rik, Fbh1,
Lrrc74b, Tmem209, Oas3, Ccnb1ip1, Zfp830, Ankrd69, Paf1, Aldh3a2, 2510039O18Rik, Pim2, Mapre2, Sirt4, Slc25a12, Nek4, Snhg10, Pglyrp1, 1700034E13Rik, Gprin3, Pierce1, Trib1, Exoc3, 1700088E04Rik, 4930425O10Rik, Kbtbd6, Slc41a2,
Mtcl1, Arfrp1, Rpp25l, 2900060B14Rik, Zfp292, Xpa, Ppp6c, Armc12, Hic2, Terf1, Sclt1, Hs3st3b1, Scaf11, Gm13547, Ano6, Psmb9, Cog6, Uck1, Cox7a2l, Pmepa1, Rbmxl2, Stam2, Endog, Napa, Rnf17,
Fsip2l, Ring1, Elovl2, Prep, Eif3g, Sesn2, Pdha1, Garin1a, Chmp2b, Klf5, Slc25a34, Slc1a1, Tmem64, Snu13, Srsf3, Etaa1, Scap, Tpcn2, 1110038F14Rik, L3mbtl2, A930005H10Rik, Utp25, Rnf31, Macroh2a3, 4930593A02Rik,
Efcab9, Gins3, Trmt1l, Spmip9, Asf1b, Csrnp2, Mcm6, Lyrm9, Cirbp, Ccdc175, Cnn3, Kcnab3, Vps11, Mtf1, Gapdh, Cnksr1, Nme4, Rd3, Mfsd1, Med27, Rpe, Dnajb9, Foxred1, Fam91a1, Uhmk1,
Ier5l, Maf, Gnb2, Tmem214, Cox16, Ppid, Wnk2, Fam174a, Ift38, Ctsl, Tbk1, Eif3i, Cdk2ap2, Atp6v1e2, Asb17, Tbrg4, Zfp661, Creg1, 4930453N24Rik, BC055111, Ift56, Eeig1, Grhl1, Fhl5, Spmip5,
Crnde, Cox19, Lrguk, Tcf7l2, Atg4b, Abcb1a, Mib1, Pcmtd2, Tbc1d10a, Uqcrb, Nbl1, Edc4, Ap2s1, Mrpl35, Mob2, Twf1, H2bc11, Cmya5, Glg1, Spesp1, Fbxo42, Fcf1, Mtln, 1700109I08Rik, Mrpl3,
Sun5, Tomm7, Adam10, Micu1, Cdrt4, Cfap91, Fbxo28, Hid1, Gm6644, Arc, 4933405D12Rik, Mfsd12, H1f2, Sephs2, Ggnbp1, Zfp799, Samd14, Vac14, 4930473A02Rik, Pwwp3b, Mdm4, Prpf18, Slc25a26, 4932702P03Rik, Zbtb17,
Slc7a5, Ctnnd1, Ifrd1, Fcer1g, Mir5122, Vrk3, 1700025C18Rik, Rorc, Lrrn2, Tex19.1, Rpl39, Strap, Hsd17b10, Polb, Odad2, Kdm2a, Kdm3a, Cdca8, Ldb3, Ccdc122, BC029722, Slc27a4, Zfp787, Ccdc43, Dnah7a, Kirrel1,
Hyls1, Prelid2, Ndufa3, Snhg16, Gas5, Sgcb, Fbxl21, Cenpw, Taf8, Rpl34-ps1, 4930404I05Rik, Hnrnpd, H2ax, Phf14, Gfm2, Atp6v1f, Dgat2, Tmt1a, Polr2e, Guca2a, Fgf22, Zfp536, Reln, Fbxo38, Jmjd8,
Dync2h1, Rpf1, 1700008O03Rik, Zdbf2, Nemp1, Tmem125, Dnaaf5, Peg3, Nrde2, Grwd1, Tubb2a, Sh2b3, Olfml2b, Ttc29, 4933421I07Rik, Chsy1, Mmp17, E2f8, Parl, Cnot11, Zfp78, Cetn2, Zfp27, Katnal2, Fbxo31,
Tex30, Cimip6, Pigb, Ppm1e, Smug1, Cdkn2aip, Wapl, Ogdhl, Tshr, Nsfl1c, Lkaaear1, Vars2, 1700009J07Rik, Aldoart1, Fyb2, Otud3, Gnai2, Agtpbp1, 6330549D23Rik, Psme1, Polr2g, Sf1, Epb41l4aos, Cox6a1, Iqgap3,
Cdk5rap3, Pnma1, Vps4a, Pwwp2a, 4930568G15Rik, Hypk, Pdcd2, Cmbl, Rbm12b2, Nr1d1, Borcs7, Unc119, Derl1, Cfap96, Capns1, Efnb1, Pcf11, Brap, Pcyox1l, Tle2, Plaa, Tubb3, Brpf1, Ccdc60, Lgr4,
Cmtm4, Meis1, Tubg2, A930018P22Rik, Firre, Erp44, Cfap276, Mapk1ip1l, Mrpl32, Coro7, Tomm34, Tmem245, Lrpap1, St7l, Oaz3, Nle1, Kdm1a, Castor2, Hormad2, Tuba4a, Rlig1, Rpl35, Ccdc121, Ccdc179, 3110040N11Rik,
Adipor1, Ldhd, H4c14, Armh3, Gm9054, Gamt, Atp23, Lars2, Ppic, 4933406C10Rik, Arl10, Cavin3, Lrrc23, Mettl9, Txnip, Adam18, 1700110K17Rik, Col4a1, Pls1, 4930455B14Rik, 4930429F24Rik, Ccdc169, Tjp1, Sar1a, Zhx3,
Rab15, Mrps6, Krt18, 2610035D17Rik, Lix1l, Dusp11, Pacrgl, 4930413F20Rik, 1700069L16Rik, Gabarapl2, Ddx19a, Fn1, Mx2, Fggy, Tspyl5, P2rx7, Ankrd12, Intu, AU041133, Mtr, Slc5a3, Dnajc16, Tmem33, Ube2l3, Zfp128,
Nup43, 1700042G15Rik, Mrps18a, 1810021B22Rik, Wfdc15a, Spata31, Plcl1, Capn10, Msantd2, Atp5f1b, Paqr3, Irf3, Cyb5a, Samd4, Pla2r1, Polh, Pot1b, Hibadh, Rpl11, Hif3a, Cpd, Eid3, Terb1, Clasrp, Tomm22,
Psmd4, Yy2, Fis1, Ubqln3, Tpm1, Tctn3, Rpl7l1, Fbxo6, Bola1, Ndufa10, C78339, Mcat, Trim42, Rptor, Dhx38, Nup50, Mars1, Trappc6a, Inka1, E2f4, Sdr39u1, Mir484, Dnajc28, Aldh1l1, Spry1,
Nrm, Wdr26, Garin5b, Mir503hg, Lrrc43, Rap2c, Fkbp4, Mrpl58, Rps15a, 1700108J01Rik, Gcnt4, Idh3a, Apmap, Alkbh1, Dot1l, Unc45a, Slc25a3, Acrbp, Oxld1, Farp1, Ankmy1, Smdt1, Scrib, Gramd2b, Ankrd42,
Prss55, Ifi30, Rhob, Ttk, Zfp36l1, Rnf141, Zfp36, Pabpc1, Coa8, Npl, Ube2o, Prorsd1, Dmac1, Rfc3, Tab3, Ccdc14, Nek9, 2810408M09RIK, Actg1, Snx16, Utp4, Id3, Ccar2, Usp27x, Ddx3x, Hs6st1,
H2ac12, Exoc2, Cep41, Mrps12, Eloa, Gm16675, Nudt17, Ubl3, Tspan13, Adar, Ppp4r2, Slc7a4, Nob1, Stx8, Mrpl22, Tm2d1, Rpgrip1l, Gcn1, Trmt44, Zfp746, E2f6, Dexi, H4c1, Mpp1, Rps20,
Por, Vmp1, Vcf2, Osr2, Themis2, Acsbg2, Cep63, Abcc6, Mga, Atox1, Ric3, Fank1, 4930511M06Rik, Rnf168, Atp5me, Etohd2, Nrbp1, Nfib, Rab43, Cptp, Ormdl3, Insig1, Cracd, Ern1, Poln,
Fam50a, Ptrhd1, Mrpl37, Flvcr1, Gm19710, Tsn, Slc46a3, Ergic3, Ncapg2, Mrs2, Zfand4, Irf7, Gjb2, Psme3, Cd164, Hpdl, Dctn3, Tex12, Gpt2, Rpp30, 1700034G24Rik, Plau, Pelp1, Bub3, Atp8b1,
Ranbp6, Cnot6, Prokr1, Tmtc3, Hadh, Parp1, Sspn, Adm, Ewsr1, Calhm2, Esyt3, Gbf1, Kdf1, Frs2, Drc5, Calm1, App, Mtss1, Gm10941, Ankrd68, Ccdc13, Chst2, Mtmr9, Clxn, Ca2,
2810454H06Rik, Fam237b, Pmpca, 2810001G20Rik, Zbed5-ps, Hdac3, Map4k4, Ubr2, Mrps17, Snhg6, Ush1c, Actr6, Nabp1, Spc24, Scaf4, Id1, Ndufb8, BC031181, Saal1, Pak3, Taf11, Gdpd4, Klhl12, Myl12b, Sema4g,
Cyp27a1, Zfp105, Sptlc1, Ndufaf6, Cstf2, Ubl5, Agbl4, Ppp4r3a, Mterf4, Slc22a16, Oplah, Sox3, Brd1, Mien1, Ppp1r14bl, Malat1, Bag2, Prkx, Pnma8a, Gm9926, Tulp3, Drc1, Col4a2, Tspan15, Hkdc1,
Ndufb10, Toe1, Clec2d, Kctd6, Rundc1, Slc38a9, Stxbp2, Aldh3b1, Cdh1, Hdgfl1, Tiam2, Zfp108, Rhpn1, Atp1a4, Mcoln1, Plekhg1, Sertad2, Lonp1, Copb1, Pisd, Cimip2a, Tle3, Rab21, Tns4, Ice2,
Cryz, Hint2, Tgs1, Zfp35, Atxn10, Tmx4, Wdr44, Zfp770, AA543186, Eif2s1, Dazap2, Aifm1, Atp5mc3, Rasal2, Gusb, Bri3, Ralgapa1, Pde7a, Pip4p1, 4930402F11Rik, 2310034G01Rik, Ocrl, Galntl5, Rab11fip4os2, 1810034E14Rik,
Snrpb, 4930562C15Rik, Slc25a17, Adam2, Syne1, Cers2, Prorp, Nr1h4, Bpnt2, Pros1, Tmem114, Rbm44, Fos, Sectm1b, Slc15a4, Zfp871, Hes1, Tsnaxip1, Anks3, Ndufab1, Fnbp1l, Nek11, Tspan14, Rabl6, Tsfm,
Gfus, Rps27rt, Tpcn1, Magoh, Ube2d2b, Cfap36, Pfdn2, Pygm, Glrx3, Kif2b, Etfb, B3gnt9, Prkca, Mettl21a, Recql5, Bsdc1, Frmd6, Ech1, Cars2, 1700009N14Rik, Snhg8, Egr1, Cfap77, Spag17, Zfp850,
Yme1l1, Rsph6a, Zfp655, Srsf5, Zfp383, Nedd8, Cdc25a, Lrrc8c, Rnf214, Faiml, Ggps1, Stat2, Brix1, Gm16907, Mageh1, Mef2d, Deup1, Eif2d, Ccnl1, Apob, Cfap263, Zfp36l2, Hsf2bp, Gnpda2, Mrpl36,
Trp53tg5, Ccp110, Tsr3, Zfp397, Rmp24, Dnaaf11, Pawr, Clec2m, Med20, Rufy1, Polq, Psmg3, Map3k2, Akap10, Reep4, Hint1, Ap1g1, Fbxw9, Uqcrfs1, Anapc4, Sptlc2, Amd2, Zkscan5, Tnf, Churc1,
Nop10, Letm2, Wsb1, Galnt6, Sema6a, Gtf2b, Wdfy3, Ifit2, Ambra1, Noazfp, Rce1, Krtcap2, Slc2a8, Psmb4, Capza2, Manbal, Prkag1, Osbpl2, Cabcoco1, Ripk2, Gpr39, Megf9, Prss42, 4930444F02Rik, Rps6,
Slc15a1, Plpp6, Arcn1, 5730507C01Rik, Mrgprf, H6pd, Ephb3, Zfp60, Ddx23, 4933402J07Rik, Rps9, Ppp3cb, Ndufb6, Cfap44, Get1, Snx17, Spmip1, Gtf3c6, Ints6, Fam89a, Fundc1, Kcnk5, Mfhas1, Fbxo47, Scamp2,
Unc93b1, Ulk2, Abhd17a, Tipin, Proc, Ttc6, Copz1, Tbcel, Stt3b, Tsks, H2-K2, 5730455P16Rik, Ralgps1, Rpl22l1, Ssr2, Atad3a, Avl9, Ropn1l, R3hdm1, AI314180, Grcc10, Marcks, Gna14, Zfp266, Pitpnc1,
Gch1, Armc7, Ccdc73, Tbc1d22b, Swi5, Coro1b, Tmem253, Snap47, Tmem210, Odad4, Ift54, Glipr1l2, Frey1, Lats2, Zmat1, Eef1akmt1, Adrb2, Mtx3, Gpatch3, Trmt10c, Snrpd2, AI836003, Myrf, Myg1, Mir503,
Crebzf, Actr3b, Fam209, Clk4, Mlx, Eif2s3y, Ddi2, Eif3k, Pias1, Fosb, Tc2n, Osbp, Lrrc41, Prmt7, Ccdc192, Pfdn5, Fam32a, Nup160, Chmp3, Tex11, Mrpl33, Tex47, Nudt21, Rps28, Peli1,
2700046A07Rik, H2-L, Taf6, Ptgr3, Ddias, Garin3, Klf15, Cytip, Gsdmd, Camk1, Ints2, 2610306M01Rik, Atp8a2, Dync2li1, Cops2, U2af1, Zc3hc1, Tifa, Ttll9, Tgfbi, Wrn, Lrwd1, Nrip3, Cnnm1, Bcdin3d,
Rpl12, Amd1, Adnp2, Tm4sf5, Opn3, Spem1, Sumo1, Lars1, Zfp954, Fabp5, Nsa2, Ttbk1, Asrgl1, Spata46, Pias4, Derl2, 2310057M21Rik, 1700030N03Rik, Smoc1, Snhg17, Trub2, Zfp169, Zwint, Gsdme, Srsf7,
Ppm1l, 1810044D09Rik, Igfbp7, Mrps10, Rpl36, Wdr27, Fxr2, Garin1b, Mir100hg, Cspg4, Nt5c3b, Catsperz, Ebna1bp2, Zbtb43, Tecpr2, Angptl4, Ovca2, Snapc1, Mylip, Dpep3, Tmem67, Isg20, Btg1, Rpl22, Zfp146,
Usp15, Zfp511, Cachd1, Baz1a, Akt2, Nck1, Clip1, Smim15, Xab2, Drc2, Iqck, Scx, Spred2, Il6ra, Zcrb1, Sox4, Nmd3, Castor1, Pigu, Ubac1, 1700101O22Rik, Rps6ka5, 1700016P04Rik, Efcab11, Ephx1,
Zfp764, Ptgr1, Trmt2b, Zfp747l1, Synm, Dglucy, Sox18, Sema7a, Gosr1, Nkapl, Med18, Arhgap42, Gnasas1, Hspbap1, Thoc2, Mrpl21, Ttf2, Zfp994, Pin1, Ccdc38, Tmeff1, Mtx2, Iqub, Afg2b, Atp6v0c-ps2,
Piwil2, Coq9, Laptm5, Epcam, Prm3, Ube2a, Ythdf1, Cyb5b, Gemin6, Ebf3, Evpl, Catsper4, Tlcd5, Ndfip1, Rasa2, Parp2, Gstm5, Mtrex, Art3, Nr1h2, Me2, Tcf23, BC051628, Ust, Fastkd5,
Pop7, 2410006H16Rik, Rbm43, Taf2, Zfp324, Noc3l, Nsmce1, Rwdd3, Nabp2, Mir5133, Eef2kmt, Alyref2, Rasl2-9, Papolg, Rnf121, Dynlt5, Plekho2, Fdx1, Haus6, Fzd1, 1810010H24Rik, 1700028K03Rik, Clcn7, Tec, Pgrmc1,
Synj2bp, Tfe3, Catsperd, Arl3, Hspa1a, Slc25a46, Daw1, Rnd3, 6030458C11Rik, Pomk, Mrps5, Ccnh, Rab18, Tbccd1, Azin1, Adsl, 1700012D01Rik, Nutf2, Usp40, Zfp712, Slc52a3, Lratd1, Lmbrd2, Nbas, H3c13,
Mrps35, Cadm1, Chaf1b, Rmdn3, Smyd3, Lpin1, Rad9a, Actr5, Tmem243, Blm, Vps50, Gfm1, Ap1s1, Slc12a2, Znrd2, Itpk1, Ahsa1, Klhl11, 1110038B12Rik, Supv3l1, Mtmr12, Ccdc90b, Ccn1, Acsf2, Ttyh1, Zeb2os,
Ppan, Spdye4a, Itm2b, Zc3h14, Cox7c, Gm5464, Rnf149, Cdk10, Tma16, Eeig2, Ubb, Tspan31, Syce1l, Hk2, Hira, Efhb, Cys1, Sucla2, 2310022A10Rik, Tmem106b, Mettl28, Snai3, Mydgf, Rpl10l, St3gal6,
Ubxn1, Casp2, Ndufc1, Lyrm2, Zfp810, Lasp1, Med15, Rtl6, Star, Pcsk5, BC005624, Abhd13, Madd, Rpl9, Sdcbp, Rrp36, Mtmr3, Brdt, Dydc1, Osgepl1, Stag1, Rsrp1, Sh3pxd2a, Hadhb, Enkd1,
Mcts1, Zdhhc11, Babam2, Hmox1, Zfyve16, Eif4h, Nubpl, Nr2c1, Etv5, Atg2b, Clic4, Rpl32, Plk3, Spatc1l, 1700003G18Rik, Sobp, Rbis, Lrrc47, Yeats4, Mro, Ndufa9, Nlk, AI597479, 1700006H21Rik, A930015D03Rik,
Cbr4, Rpl37a, Csnk1d, Rac1, Nmnat1, Slc36a1, Parp14, Mff, Tgif2, Tex101, Nipsnap1, Fsip1, 4930555B11Rik, Ubxn7, Fa2h, Drg1, Ndrg1, Tex22, Hyal2, Cep89, Fam89b, Otud6b, H2ac15, 4933430H16Rik, Naa11, Dcun1d5,
Tfpt, Adcy8, Gstm2, Ttc1, Ppp1r42, Cfap90, 1700018B08Rik, Zfp369, Arl14epl, Zng1, Utp11, C130060C02Rik, Pon3, Mmp28, Sub1, Gcfc2, Rab11fip1, Leprot, Mcm3ap, Bloc1s2, Lsm14b, Eps15l1, Spmip2, Pkn2, Usp10,
Mapk15, Mapk7, Emc6, Cst13, Zfp449, Grpel1, Aacs, Wdr74, Gdap2, Nrip1, Rnf122, Cenpu, Ubqln1, Ebag9, Il10ra, Abhd16b, Snurf, Mat2a, Magohb, Meioc, Arhgap30, Slc16a1, 2610008E11Rik, Rasd1, Fbxw2,
Arg2, 1700012B09Rik, Ppp1r36dn, Abcf3, St13, Prr14l, Cdyl, Mgp, Rnf166, Znrf4, Bms1, Bscl2, Mterf3, Utp6, Vwa3a, Vcpip1, 4933412E24Rik, Pex14, Gnb1, Sult1a1, Srgap3, Abt1, Akap17b, Pprc1, Nifk,
Ggt5, Prkag2os1, Puf60, Pcna, Vps13b, Rnd1, Aldh6a1, Lrriq1, Nufip1, Jpt1, Saxo1, Eme2, Adh5, Abcb6, Rassf3, Ddx5, Capn7, Tom1l1, Trappc3, Ly75, Rint1, Slbp, Dhdds, Pdcd2l, Smc1b,
Atg101, Cabyr, Slc22a23, Zfp263, Lrp6, Tnfrsf12a, H2-T13, F420014N23Rik, Wdr48, Bicc1, Actn1, Gm5617, Tiparp, Pole4, Commd5, Gatad1, Slc16a10, Tra2b, Map2k4, H2az1, Acad9, Nod2, Ccdc59, Rab3il1, Scg3,
Pfkp, Snhg3, Gpi1, Col1a1, Slc22a1, Tmem95, Hectd4, Dusp10, Slc38a2, H4c2, Sec11a, Arrdc3, Rgs3, Timm17b, Slc25a4, Afg3l2, Gpd1, Dcaf1, Abr, Arfgef2, Pgls, Plcb3, Rhov, 2510002D24Rik, Stpg1,
Dcaf12, Sord, Prrg2, Paip1, Cox18, Trappc6b, Actn2, Pcsk9, H4c4, Ccnb3, Gls, Acadvl, Snx13, Ttpal, Tnfrsf13c, Dym, Snhg7, Hsp90ab1, Zswim2, Tuba1c, Plagl2, Zfp422, Nup58, Fndc8, Fbxo17,
Mrpl12, Fbrsl1, Shisa5, Gtf3c3, Fam186b, Entpd6, 4933427D06Rik, Hirip3, Ppie, 9130401M01Rik, Ptpdc1, Mettl5, Lysmd3, Ggct, Vps37c, B4galnt2, Aqp3, Abraxas1, Rcc1l, Mideas, Cpne8, Letm1, Moap1, H4c11, Hlf,
Elf1, Lurap1l, Emc7, Mrpl50, Rpl34, Spryd4, Pudp, Pxmp4, Pldi, Polr1f, Mrps26, Hnrnpc, Ankrd54, Tnfrsf22, Hsf4, Batf, Zfp786, Tektl1, Tma7, Ccdc86, Kcnq1ot1, Zfp329, Zdhhc20, Anxa9, Errfi1,
Tnks, Pbp2, ABP1, Spaca7, Tdrkh, Proser2, Supt6, Rex1bd, Dmxl2, Smim10l2a, C1d, Inpp5a, Chst15, Ltc4s, Sdhaf1, Zfyve1, Rps8, Eif2b1, Osgin1, Esyt1, Rnps1, Mrpl19, Hmces, Copg1, Krt20,
Hycc1, Kansl2, Lrrk1, Gm5134, Cyp3a13, Pus3, Crk, Insl6, Snx4, Tcf25, Fam3a, Xpo1, Tekt3, Armcx5, Ube2d3, Spsb1, Mrm3, Ncln, Foxred2, 1700030A11Rik, Rbakdn, Rad23a, Slc25a5, Trappc2l, Slx1b,
Pigk, Mphosph6, Nup50l, Ppp1r13b, Ahr, Rpl31, Thbs1, Eif2s3x, Haghl, Drg2, Pfdn1, Denr, Ift81, Ubr4, Oma1, Psmc5, Abhd2, Rps10, Ap3m1, Coxfa4l3, Sdc4, Psmb1, Zfr, H2-D1, Slc22a14,
Rbm7, Ptms, Coxfa4, Ppif, Spr, Dnajc19, Haus1, Dnaja4, Snrpd3, Pdss1, Arpc3, Slc29a3, Mrtfa, Spaca4, Alkbh7, Med24, Deptor, Xrn2, Bpifa3, Amotl2, Rab3ip

Gene list: POLR2A testis mm9
